Disease: autosomal recessive combined immunodeficiency due to IL6R deficiency
Species: Homo sapiens
Database: GenCC gene-disease validity submissions
Identifier: MONDO:0958118

Genes (1):
- IL6R (interleukin 6 receptor): supportive (autosomal recessive, Orphanet) PMID:31235509
